Gene list: IKZF2 human tf ARCHS4 coexpression
Species: Homo sapiens
Database: Enrichr library ARCHS4 TFs Coexp
Set type: genes whose expression correlates most with the named gene across public RNA-seq samples
Resource: http://amp.pharm.mssm.edu/archs4

Genes (299):
MYO9B, CD22, PLEK, KCNN3, ADPRH, ANGPTL6, SLAMF1, ETS1, SMG1, ZFAT, PIK3AP1, AGPAT5, DOCK2, NFKB1, PIK3CD, CLEC17A, ZC3H12C, CH17-212P11.5, WNT10A, CYTH1, LCP1, CIITA, TNFAIP3, TFEB, PRMT2IP,
TSPAN33, ARID1B, SP140, HIVEP2, P2RY10, RP11-34E5.4, INPP5D, PARP15, CD79A, ZNF318, BLK, LNPEP, LDC1P, NEK6, MFSD6L, SH3TC1, NOD2, CEPT1, HLA-DQA1, CH17-60O17.7, DDX17, MYO1G, CYLD, MOB3A, SPN,
KSR1, GPR15, MS4A1, SLC12A6, RCSD1, ZBTB32, C3orf52, ITSN2, SLFN13, HMX3, PHACTR2P1, LEF1, PLD1, IRF5, CBLB, GRK3, LRBA, ARAP2, FNBP4, SYNE3, DENND4A, OAS2, MCOLN2, TLR6, ADAR,
SNX29, SIDT1, SLC15A4, DDHD1, POU2AF1, LPXN, PARP14, RAPGEF1, SLC5A3, TNFRSF13B, BLNK, EBI3, RNF19A, CLECL1, TACC1, UBR5, NUP210, FAS, MSC, CD226, AHRR, KLHL6, RP11-299H22.3, BTN2A2, CENPUP2,
ARHGAP10, HERC1, MFN1, CEP192, TYK2, LIMD1, HTT, NFKBIE, NOTCH1, LY75-CD302, CDK6, RASGRP1, PIK3R6, DMXL1, RFTN1, FCRL5, P2RX5, FMNL3, ERAP1, MACC1, KDM2A, BTAF1, MTMR4, TRIO, BIRC3,
ENTPD1, SNX25, PPAN-P2RY11, FNBP1, LINC03040, ST3GAL2, SEPTIN6, CREB5, SEMA7A, IFI16, DUSP22, ATP8A1, DNHD1, TCF7, OGT, SFMBT2, MALT1, KLF13, DUSP2, KDM2B, CH507-9B2.1, MBD2, SAMD10, CD1E, PRSS51,
LILRB1, ATXN1, GCSAM, SMG1P1, WDR91, CACNA1E, ITGA4, TNFRSF8, GPR55, TMEM131L, EIF2AK3, YEATS2, MSL3, GPCPD1, GOLGA8A, MKI67, CD19, BIRC6, NCKAP1L, SMG1P3, LZTFL1, C20orf204, HIVEP1, CYS1, STAT1,
MYO1E, TMC6, PTPN6, RP11-564A8.8, P2RY8, NFKB2, TRAPPC10, KMT2C, HLA-DRB1, AKAP13, WIPF1, TET3, NRG2, TNFSF9, DUSP5, TTF2, TNFRSF14, TLR7, PTK2B, BNIP3P4, TNFRSF13C, DOCK10, HECW2, PRKCH, MX1,
SMARCA2, CCR7, MAP3K5, CD40, LY75, DUSP4, GPATCH2L, ATP11B, TBC1D27P, INPP4A, PRDM2, ANKRD33B, IFI44L, IKZF1, CLEC16A, REL, ANKRD30BL, CARMIL2, GADD45B, HLA-DOA, CCR9, CLEC2D, IER5, NUP153, ITPR2,
SIPA1L1, USP48, CD48, CD70, MBD5, FCER2, PIKFYVE, MBNL1, PIEZO2, RP11-460N11.2, ICOSLG, TEC, SCIMP, ZBTB38, SLC2A5, TRAF3, ZNF267, DENND3, GOLGA2P11, IRF4, CCDC88C, CSK, STK38L, ATM, IL21R,
PSD4, SEMA4D, PPTC7, AFF1, ARID1A, SH3KBP1, CD1B, CD80, PAX5, NR3C1, TRBV6-6, MKNK2, MACF1, MYCBP2, AICDA, EDEM1, CRYBG1, DOCK8, SP100, BTLA, VPS13C, CFLAR, HIC1, PI4K2B, TIFA,
NUFIP2, SMG1P6, SASH3, TLR10, RIC1, NAP1L4P1, GRAPL, ARHGAP17, TRAF1, SLCO5A1, WDFY4, CR2, MAP4K1, IKZF3, SGPP2, GPR132, STK4, SLC9A7, RUNX3, KDM4B, ANXA6, LRCH1, PPP1R16B, TIGD1
